# negative regulation of coagulation

Organism: Xenopus tropicalis
Source: Gene Ontology annotations
Aspect: biological process
Evidence codes: IBA biological aspect of ancestor; IEA electronic annotation

Any process that stops, prevents, or reduces the frequency, rate or extent of coagulation.

Genes annotated directly (2):
- anxa5 (annexin A5): acts upstream of or within, IEA
- pros1 (protein S): involved in, IBA

Further genes annotated to more specific terms (12):
cpb2, fga, fgb, fgg, fgl1a, fgl1b, klkb1, kng1, plg, serpine1, serpine2, tmx1

Identifier: GO:0050819
Synonyms: down regulation of coagulation; down-regulation of coagulation; downregulation of coagulation; negative regulation of clotting
Parent terms: is a regulation of coagulation; is a negative regulation of multicellular organismal process
Regulates: negatively regulates coagulation
Child terms with annotated genes: negative regulation of blood coagulation (12)
